Apolipoprotein E, Deficiency or Defect of
Rattus norvegicus, Rat Genome Database disease ontology annotations

Identifier: DOID:9003468
Parent terms: is a lipid metabolism disorder
Child terms with annotated genes: hyperlipoproteinemia type III (5)
Evidence codes: ISO sequence orthology

Genes annotated directly (1):
- Apoe (apolipoprotein E): ISO from ClinVar PMID:10432380

Further genes annotated to more specific terms (4):
Apoa5, Apoc3, Ldlr, Ldlrap1
